Organism: Homo sapiens
Source: Enrichr library DisGeNET
Set type: genes associated with a disease
Resource: https://www.disgenet.org

Genes (62):
CREBBP, AD12, IGFALS, MPG, INSR, MYO5B, LINC01194, SQSTM1, MZB1, KHDRBS1, HSPH1, TBP, GTF2H1, CHCHD10, IL4, AR, TFEB, NEFH, PRNP, FXN, HSPB8, ZKSCAN3, ATXN2, ATXN1, MAPT,
CELF2, NUP62, ADCYAP1, SMAD1, TNFRSF1A, GH1, MET, C9orf72, OXA1L, ATXN3, MYH8, DMPK, PPARG, HSP90AA1, PRMT6, FMR1, HSPA4, CEBPD, DNAJA1, HSF1, RIMS2, VEGFA, SERPINE1, ALB, IGF1,
DCTN4, HIF1A, SOD2, STAT1, SOD1, LY6E, DNAJB1, JAG1, KAT2B, DNAJB1P1, TNF, AFF2

Gene set: Bulbo-Spinal Atrophy, X-Linked
